Disease: Exophthalmos
Species: Homo sapiens
Database: DisGeNET, all sources
UMLS: C0015300
Class: Disease or Syndrome

Score 0.1 to 0.3 (200):
TSHR, FGFR2, JAG1, AKT1, ALPL, APC, BGN, BRCA1, BRAF, BRCA2, CDH11, CDKN1C, COL1A1, COL2A1, COL3A1, COL11A1, COL11A2, CREBBP, NKX2-5, CTBP1, CTLA4, CTSK, DHCR7, DMD, DYNC1I2,
DVL1, DVL3, EP300, ERCC4, ERF, FANCA, FANCC, FANCD2, FANCE, FANCB, FANCF, FANCG, FBN1, FGFR1, FGFR3, FOXC1, FLI1, FLNA, FLNB, FZD2, GATA4, GATA6, GDF1, GJA5, HLA-DPA1,
HLA-DPB1, IGF2, INSR, KCNJ6, KCNQ1, KRAS, LETM1, LMNA, LRP2, LRP4, ATXN3, MMP2, MUSK, MYD88, NF2, NFIX, NOTCH3, NRAS, ROR2, DDR2, P4HB, PDGFB, PDGFRB, PEPD, POLD1,
POR, PPP2CA, PRTN3, PTEN, PTH1R, PTPN11, RAD51, RAD51C, RAF1, RASA2, RIT1, RRAS, SH3BP2, SHH, SKI, SLC16A2, SMARCB1, SMS, SOS1, SOS2, SOX9, TAF1, TBX1, TCF12, TGFB1,
TGFB3, TGFBR1, TGFBR2, THRB, TWIST1, WHCR, NSD2, NELFA, WNT5A, XRCC2, ZIC1, LZTR1, NAA10, CDC45, MATN4, TNFRSF11A, BANF1, HERC1, RECQL4, CRIPT, SKIC3, SEC24D, FIG4, MAFB, HUWE1,
ZMPSTE24, CITED2, MAD2L2, CRTAP, STAG2, WDR4, CPLX1, CLP1, KCNQ1OT1, B4GALT7, MRAS, EXOC6B, SPECC1L, ZFPM2, KAT6B, NIPBL, COG4, RTTN, PARS2, AUTS2, TCTN3, ABCA12, PTPN22, PHGDH, AFF4,
PCLO, IFT81, UBE2T, SLC25A24, PSAT1, EFEMP2, CDON, SOST, NBAS, SUFU, FGFRL1, NDE1, BPNT2, FANCL, RFWD3, FANCI, ASXL2, SLC29A3, VAC14, KLHL7, ALG1, FAM20C, FANCM, NLRC4, PRUNE1,
ELMO2, XYLT1, P3H1, NXN, GZF1, PALB2, ALG9, ITCH, BRIP1, SLX4, SLC39A13, NLRP3, CANT1, B3GALT6, NKX2-6, GATA5, A2ML1, CKAP2L, ESCO2, ASXL1, ASPM, H19, SH3PXD2B, RNU4ATAC, H19-ICR

Score below 0.1, mostly text-mined (25):
- IL6 (interleukin 6)
- MRD2 (Mental retardation, autosomal dominant 2)
- RUNX1T1 (RUNX1 partner transcriptional co-repressor 1)
- MS4A1 (membrane spanning 4-domains A1)
- CSE1L (chromosome segregation 1 like)
- CCN2 (cellular communication network factor 2)
- CTNND1 (catenin delta 1)
- ICAM1 (intercellular adhesion molecule 1)
- IFNA2 (interferon alpha 2)
- IGF1 (insulin like growth factor 1)
- IGF1R (insulin like growth factor 1 receptor)
- IL2 (interleukin 2)
- IL6R (interleukin 6 receptor)
- IL13 (interleukin 13)
- PPARG (peroxisome proliferator activated receptor gamma)
- SST (somatostatin)
- BCAR1 (BCAR1 scaffold protein, Cas family member)
- RBM19 (RNA binding motif protein 19)
- ABCA5 (ATP binding cassette subfamily A member 5)
- NT5C3A (5'-nucleotidase, cytosolic IIIA)
- KRT20 (keratin 20)
- MBD5 (methyl-CpG binding domain protein 5)
- COL18A1 (collagen type XVIII alpha 1 chain)
- GPHB5 (glycoprotein hormone subunit beta 5)
- TMX2-CTNND1 (TMX2-CTNND1 readthrough (NMD candidate))
